PCDHGA4 (Homo sapiens): relations recorded in curated interaction databases

PCDHGA4 interacts with C1orf43 (BioGRID) [PMID 33961781]; CBX6 (BioGRID) [PMID 33961781]; DAG1 (BioGRID) [PMID 33961781]; DHRS7 (BioGRID) [PMID 33961781]; EIF2AK3 (BioGRID) [PMID 33961781]; EMILIN2 (BioGRID) [PMID 33961781]; FAAP100 (BioGRID) [PMID 33961781]; ITFG1 (BioGRID) [PMID 33961781]; LRFN1 (BioGRID) [PMID 33961781]; MELK (BioGRID) [PMID 33961781]; NRM (IntAct) [PMID 32296183]; PAEP (IntAct/BioGRID) [PMID 32296183]; PCDH1 (BioGRID) [PMID 33961781]; PCDHA9 (BioGRID) [PMID 33961781]; PCDHGA10 (BioGRID) [PMID 33961781]; PCDHGA12 (BioGRID) [PMID 33961781]; PCDHGA3 (BioGRID) [PMID 33961781]; PCDHGA5 (BioGRID) [PMID 33961781]; PCDHGA6 (BioGRID) [PMID 33961781]; PCDHGA7 (BioGRID) [PMID 33961781]; PCDHGA8 (BioGRID) [PMID 33961781]; PCDHGA9 (BioGRID) [PMID 33961781]; PCDHGB7 (BioGRID) [PMID 33961781]; PCDHGC3 (BioGRID) [PMID 33961781]; POM121 (BioGRID) [PMID 33961781].
PCDHGA4 interacts with POM121C (BioGRID) [PMID 33961781]; RHOU (BioGRID) [PMID 26598620]; RPL23 (BioGRID) [PMID 33961781]; SGTA (IntAct/BioGRID) [PMID 32296183]; ZNF518A (BioGRID) [PMID 33961781].